otic capsule
Mus musculus, Alliance of Genome Resources curated wild-type expression

Identifier: EMAPA:17596
Parent terms: part of inner ear
Child terms with annotated genes: bony otic capsule (2); cartilaginous otic capsule (2)
Aspect: anatomical structure

Genes expressed here (325):
- Id1: (TS22, RNA in situ) PMID:8922523
- 2310057M21Rik: (TS23, RNA in situ) PMID:21267068
- Marchf2: (TS23, RNA in situ) PMID:21267068
- Klf9: (TS23, RNA in situ) PMID:21267068
- Frmd8: (TS23, RNA in situ) PMID:21267068
- Tmem50b: (TS23, RNA in situ) PMID:21267068
- Mapk8ip2: (TS23, RNA in situ) PMID:21267068
- Tex48: (TS23, RNA in situ) PMID:21267068
- Tnfaip1 (tumor necrosis factor, alpha-induced protein 1 (endothelial)): (TS23, RNA in situ) PMID:21267068
- Lypd1: (TS23, RNA in situ) PMID:21267068
- Synpo: (TS23, RNA in situ) PMID:21267068
- Kdelr3: (TS23, RNA in situ) PMID:21267068
- Rarg: (TS21, RNA in situ) PMID:2161730; (TS22, RNA in situ) PMID:12464434; 3 more
- S100a9: (TS23, RNA in situ) PMID:21267068
- Slc35e1: (TS23, RNA in situ) PMID:21267068
- Col11a1: (TS23, RNA in situ) PMID:21267068
- Sdc4: (TS23, RNA in situ) PMID:21267068
- Col9a2: (TS23, RNA in situ) PMID:21267068
- Reps1: (TS23, RNA in situ) PMID:21267068
- Tmc1: (TS23, RNA in situ) PMID:21267068
- Haus4 (HAUS augmin-like complex, subunit 4): (TS23, RNA in situ) PMID:21267068
- Bglap: (TS28, RNA in situ) PMID:23233153
- Msn: (TS21, RNA in situ) PMID:15031101
- Slc35b2: (TS23, RNA in situ) PMID:21267068
- Chad: (TS23, RNA in situ) PMID:21267068
- Tmsb15l: (TS23, RNA in situ) PMID:21267068
- Arhgap27: (TS23, RNA in situ) PMID:21267068
- Tsc22d3: (TS23, RNA in situ) PMID:21267068
- Flnb: (TS23, RNA in situ) PMID:21267068
- Foxc1: (TS23, RNA in situ) PMID:21267068; (TS20, RNA in situ) PMID:33667029; 1 more
- Slc2a1: (TS23, RNA in situ) PMID:21267068
- Gpa33: (TS23, RNA in situ) PMID:21267068
- Bmpr1b: (TS20, RNA in situ) PMID:7750489
- Herc3: (TS23, RNA in situ) PMID:21267068
- Arsi (arylsulfatase i): (TS22, RNA in situ) PMID:20503373
- Acot6 (acyl-CoA thioesterase 6): (TS23, RNA in situ) PMID:21267068
- Ikbke: (TS23, RNA in situ) PMID:21267068
- Fkbp9: (TS23, RNA in situ) PMID:21267068
- Lrrtm1: (TS23, RNA in situ) PMID:21267068
- Eya1: (TS21, RNA in situ) PMID:9020840
- Ogn: (TS23, RNA in situ) PMID:21267068
- Plod2: (TS23, RNA in situ) PMID:21267068
- Erg: (TS23, RNA in situ) PMID:21267068
- Noa1: (TS23, RNA in situ) PMID:21267068
- Zrsr2-ps1: (TS23, RNA in situ) PMID:21267068
- Tbx18 (T-box18): (TS23, RNA in situ) PMID:21267068; (TS22, knock-in reporter) PMID:18353863
- Zfp469: (TS23, RNA in situ) PMID:21267068
- Tm9sf2: (TS23, RNA in situ) PMID:21267068
- Cyp26b1: (TS20, RNA in situ) PMID:11744378
- Paqr4: (TS23, RNA in situ) PMID:21267068
- Iqsec1: (TS23, RNA in situ) PMID:21267068
- Deaf1: (TS23, RNA in situ) PMID:21267068
- Lpar4: (TS23, RNA in situ) PMID:21267068
- Gdf10 (growth differentiation factor 10): (TS23, RNA in situ) PMID:21267068
- Pfkfb3: (TS23, RNA in situ) PMID:21267068
- Nrf1: (TS23, RNA in situ) PMID:21267068
- Mettl22: (TS23, RNA in situ) PMID:21267068
- Rflna: (TS23, RNA in situ) PMID:21267068; (TS20, RNA in situ) PMID:15661651
- Aldh6a1: (TS23, RNA in situ) PMID:21267068
- Lepr: (TS23, RNA in situ) PMID:21267068
- Otor: (TS21, RNA in situ) PMID:15031101
- C1qtnf2: (TS23, RNA in situ) PMID:21267068
- Dad1: (TS23, RNA in situ) PMID:21267068
- Fam180a: (TS23, RNA in situ) PMID:21267068
- Col20a1: (TS23, RNA in situ) PMID:21267068
- Mastl: (TS23, RNA in situ) PMID:21267068
- Gja1: (TS21, immunohistochemistry) PMID:1315676
- Dpyd (dihydropyrimidine dehydrogenase): (TS23, RNA in situ) PMID:21267068
- Meltf: (TS23, RNA in situ) PMID:21267068
- Mir339: (TS23, RNA in situ) PMID:21267068
- Zscan26: (TS23, RNA in situ) PMID:21267068
- Rara: (TS28, RNA in situ) PMID:12464434
- Hoxa2: (TS20, RNA in situ) PMID:9636074; (TS22, immunohistochemistry) PMID:30268353; 2 more
- Klf2: (TS23, RNA in situ) PMID:21267068
- Tcam1: (TS23, RNA in situ) PMID:21267068
- Col24a1: (TS23, RNA in situ) PMID:12874293
- Rcn2: (TS23, RNA in situ) PMID:21267068
- Col12a1: (TS21, RNA in situ) PMID:15031101
- Mir470: (TS23, RNA in situ) PMID:21267068
- Tmem14c: (TS23, RNA in situ) PMID:21267068
- Ndufb11b: (TS23, RNA in situ) PMID:21267068
- Copb1: (TS23, RNA in situ) PMID:21267068
- Tmem214: (TS23, RNA in situ) PMID:21267068
- Vill: (TS23, RNA in situ) PMID:21267068
- Tmed3: (TS23, RNA in situ) PMID:21267068
- Angptl1: (TS23, RNA in situ) PMID:21267068
- Nog: (TS23, RNA in situ) PMID:21267068
- Pop4: (TS23, RNA in situ) PMID:21267068
- Aqp1: (TS23, RNA in situ) PMID:21267068
- Col27a1: (TS23, RNA in situ) PMID:21267068
- Ebi3 (Epstein-Barr virus induced gene 3): (TS23, RNA in situ) PMID:21267068
- Myef2: (TS23, RNA in situ) PMID:21267068
- Pcdhga12 (protocadherin gamma subfamily A, 12): (TS23, RNA in situ) PMID:21267068
- Plcg2: (TS23, RNA in situ) PMID:21267068
- Six1: (TS26, knock-in reporter) PMID:12834866
- Col9a1: (TS23, RNA in situ) PMID:21267068
- Atp6v0a2: (TS23, RNA in situ) PMID:21267068
- Abtb2: (TS23, RNA in situ) PMID:21267068
- Fry: (TS23, RNA in situ) PMID:21267068
- Slc35e3: (TS23, RNA in situ) PMID:21267068
- Pycr1: (TS23, RNA in situ) PMID:21267068
- Atp8b2: (TS23, RNA in situ) PMID:21267068
- Mir140 (microRNA 140): (TS23, RNA in situ) PMID:21267068
- Ctnna2: (TS20, immunohistochemistry) PMID:8174789
- Galnt18 (polypeptide N-acetylgalactosaminyltransferase 18): (TS23, RNA in situ) PMID:21267068
- Edar: (TS23, RNA in situ) PMID:21267068
- Ca3: (TS28, RNA in situ) PMID:23233153
- Foxc2: (TS20, RNA in situ) PMID:8674414; (TS20, RNA in situ) PMID:33667029; 2 more
- Gli1: (TS22, RNA in situ) PMID:8150204
- Zfp553 (zinc finger protein 553): (TS23, RNA in situ) PMID:21267068
- Emp3: (TS23, RNA in situ) PMID:21267068
- Slit2: (TS20, RNA in situ) PMID:10349621
- Mir770: (TS23, RNA in situ) PMID:21267068
- Cebpz: (TS23, RNA in situ) PMID:21267068
- Cep164: (TS20, knock-in reporter) PMID:31990917
- Wscd2: (TS23, RNA in situ) PMID:21267068
- Rxrg: (TS22, RNA in situ) PMID:9682978
- Stard3nl: (TS23, RNA in situ) PMID:21267068
- Gstm5: (TS23, RNA in situ) PMID:21267068
- Gaa: (TS23, RNA in situ) PMID:21267068
- Ifi205: (TS23, RNA in situ) PMID:21267068
- Stk32b: (TS23, RNA in situ) PMID:21267068
- Pou3f4: (TS22, RNA in situ) PMID:9667433; (TS24, immunohistochemistry) PMID:10587581
- Gucy1a1: (TS23, RNA in situ) PMID:21267068
- Tspan3: (TS23, RNA in situ) PMID:21267068
- Brpf3: (TS23, RNA in situ) PMID:21267068
- Gata2: (TS26, immunohistochemistry) PMID:20652952
- Sox9: (TS23, RNA in situ) PMID:18353863; (TS21, RNA in situ) PMID:9636074; 1 more
- Trip10: (TS23, RNA in situ) PMID:21267068
- Ing4: (TS23, RNA in situ) PMID:21267068
- Mir218-1: (TS23, RNA in situ) PMID:21267068
- Selenom: (TS23, RNA in situ) PMID:21267068
- Loxl4: (TS23, RNA in situ) PMID:21267068
- Sox8: (TS23, RNA in situ) PMID:21267068
- E330013P04Rik: (TS23, RNA in situ) PMID:21267068
- P4ha3: (TS23, RNA in situ) PMID:21267068; (TS22, RNA in situ) PMID:41999892
- Kdelr2: (TS23, RNA in situ) PMID:21267068
- Ndrg2: (TS23, RNA in situ) PMID:21267068
- Gba1: (TS22, RNA in situ) PMID:11749048
- Mov10: (TS23, RNA in situ) PMID:21267068
- Dnajc18: (TS23, RNA in situ) PMID:21267068
- Slc16a4: (TS23, RNA in situ) PMID:21267068
- Adhfe1: (TS23, RNA in situ) PMID:21267068
- Slc26a7: (TS23, RNA in situ) PMID:21267068
- Mir615: (TS23, RNA in situ) PMID:21267068
- Col2a1 (collagen, type II, alpha 1): (TS21, immunohistochemistry) PMID:1879364; (TS22, RNA in situ) PMID:1879363; 5 more
- Spmip6: (TS23, RNA in situ) PMID:21267068
- Pxn: (TS27, immunohistochemistry) PMID:22446089; (TS28, immunohistochemistry) PMID:22446089
- Unc5a: (TS23, RNA in situ) PMID:21267068
- Il17rc (interleukin 17 receptor C): (TS23, RNA in situ) PMID:21267068
- Ubxn10: (TS23, RNA in situ) PMID:21267068
- Usf2: (TS21, RNA in situ) PMID:15031101
- Arsj: (TS22, RNA in situ) PMID:20503373
- Pot1a: (TS23, RNA in situ) PMID:21267068
- Fkbp11: (TS23, RNA in situ) PMID:21267068
- Mir300: (TS23, RNA in situ) PMID:21267068
- Rpl35a: (TS23, RNA in situ) PMID:21267068
- Fasn: (TS23, RNA in situ) PMID:21267068
- Gli2: (TS22, RNA in situ) PMID:8150204
- Clca3a1: (TS23, RNA in situ) PMID:21267068
- Tgm2: (TS23, RNA in situ) PMID:21267068
- Fgfr2: (TS22, RNA in situ) PMID:20131355; (TS21, RNA in situ) PMID:20131355
- Mir697: (TS23, RNA in situ) PMID:21267068
- Mir450-1: (TS23, RNA in situ) PMID:21267068
- Tns2: (TS23, RNA in situ) PMID:21267068
- Klk7 (kallikrein related-peptidase 7 (chymotryptic, stratum corneum)): (TS23, RNA in situ) PMID:21267068
- Odr4: (TS23, RNA in situ) PMID:21267068
- Wrnip1: (TS23, RNA in situ) PMID:21267068
- Mir34b: (TS23, RNA in situ) PMID:21267068
- Ncmap: (TS23, RNA in situ) PMID:21267068
- Fgfr4: (TS22, RNA in situ) PMID:1723680
- Col5a2: (TS24, RNA in situ) PMID:1297453
- Mtmr3 (myotubularin related protein 3): (TS23, RNA in situ) PMID:21267068
- Gale: (TS23, RNA in situ) PMID:21267068
- Cth: (TS23, RNA in situ) PMID:21267068
- Col8a1: (TS23, RNA in situ) PMID:21267068
- Id3: (TS22, RNA in situ) PMID:8922523
- Irx2: (TS20, RNA in situ) PMID:11520674
- Thumpd3: (TS23, RNA in situ) PMID:21267068
- Nxpe2: (TS23, RNA in situ) PMID:21267068
- Nutf2: (TS23, RNA in situ) PMID:21267068
- Postn: (TS21, RNA in situ) PMID:15031101; (TS26, RNA in situ) PMID:18353863
- Irx3: (TS20, RNA in situ) PMID:11520674
- 1700025G04Rik: (TS23, RNA in situ) PMID:21267068
- Mir292: (TS23, RNA in situ) PMID:21267068
- Rnf144b: (TS23, RNA in situ) PMID:21267068
- Sorbs1 (sorbin and SH3 domain containing 1): (TS23, RNA in situ) PMID:21267068
- Tut7: (TS23, RNA in situ) PMID:21267068
- Lum: (TS21, RNA in situ) PMID:15031101
- Bmp4: (TS20, immunohistochemistry) PMID:12619129; (TS21, immunohistochemistry) PMID:12619129
- Ccn2: (TS23, RNA in situ) PMID:21267068
- Eme1: (TS23, RNA in situ) PMID:21267068
- Alcam: (TS21, RNA in situ) PMID:15031101
- Pkd2: (TS20, RNA in situ) PMID:9716661
- Bmp5: (TS23, RNA in situ) PMID:21267068
- Ppib: (TS23, RNA in situ) PMID:21267068
- Itpr3: (TS23, RNA in situ) PMID:21267068
- Commd9: (TS23, RNA in situ) PMID:21267068
- Acvr1 (activin A receptor, type 1): (TS20, RNA in situ) PMID:7577669
- Trps1: (TS23, RNA in situ) PMID:21267068
- Nans: (TS23, RNA in situ) PMID:21267068
- Adgra3: (TS23, RNA in situ) PMID:21267068
- Loxl3: (TS23, RNA in situ) PMID:21267068
- Wdr11: (TS23, RNA in situ) PMID:21267068
- Sidt2: (TS21, RNA in situ) PMID:15031101
- Tgfbi: (TS23, RNA in situ) PMID:21267068
- Ldlr: (TS23, RNA in situ) PMID:21267068
- Proser2: (TS23, RNA in situ) PMID:21267068
- Bhlhb9: (TS23, RNA in situ) PMID:21267068
- U2af1: (TS23, RNA in situ) PMID:21267068
- Fcgrt: (TS23, RNA in situ) PMID:21267068
- Stk35: (TS23, RNA in situ) PMID:21267068
- Pde4b: (TS21, RNA in situ) PMID:15031101
- Itga10: (TS23, RNA in situ) PMID:21267068
- Fgfrl1: (TS23, RNA in situ) PMID:21267068
- Hmga2: (TS20, RNA in situ) PMID:9824208
- Zfp142: (TS21, RNA in situ) PMID:15031101
- Dnaaf2 (dynein, axonemal assembly factor 2): (TS23, RNA in situ) PMID:21267068
- Ets2: (TS23, RNA in situ) PMID:21267068
- Colec12: (TS23, RNA in situ) PMID:21267068
- Cspg4: (TS23, RNA in situ) PMID:21267068
- P3h1: (TS23, RNA in situ) PMID:21267068
- Abtb1: (TS23, RNA in situ) PMID:21267068
- Col19a1: (TS23, RNA in situ) PMID:21267068
- Cthrc1: (TS23, RNA in situ) PMID:21267068
- Stc1: (TS23, immunohistochemistry) PMID:10810309
- Cadps2: (TS23, RNA in situ) PMID:21267068
- Ehd3: (TS23, RNA in situ) PMID:21267068
- Slc39a14: (TS23, RNA in situ) PMID:21267068
- Fbln2: (TS23, RNA in situ) PMID:21267068
- Mir23b: (TS20, RNA in situ) PMID:27471470
- Zc3h18: (TS23, RNA in situ) PMID:21267068
- Kcnmb1: (TS23, RNA in situ) PMID:21267068
- Tnc: (TS21, RNA in situ) PMID:15031101
- Plekhb1: (TS23, RNA in situ) PMID:21267068
- Rheb: (TS23, RNA in situ) PMID:21267068
- Mmp13 (matrix metallopeptidase 13): (TS28, immunohistochemistry) PMID:27085457
- Tpd52l1 (tumor protein D52-like 1): (TS23, RNA in situ) PMID:21267068
- Arfgap1: (TS23, RNA in situ) PMID:21267068
- Clint1: (TS23, RNA in situ) PMID:21267068
- Mir450-2: (TS23, RNA in situ) PMID:21267068
- Cit: (TS23, RNA in situ) PMID:21267068
- Pcolce2: (TS23, RNA in situ) PMID:21267068
- Wwp2: (TS23, RNA in situ) PMID:21267068
- Slc26a2: (TS23, RNA in situ) PMID:21267068
- Fzr1: (TS23, RNA in situ) PMID:21267068
- Ss18l2: (TS23, RNA in situ) PMID:21267068
- Apba2: (TS23, RNA in situ) PMID:21267068
- Rufy2: (TS22, immunohistochemistry) PMID:11506704
- Pthlh (parathyroid hormone-like peptide): (TS20, RNA in situ) PMID:8840192
- Plod1: (TS23, RNA in situ) PMID:21267068
- Sorbs2: (TS23, RNA in situ) PMID:21267068
- Cdk17: (TS21, RNA in situ) PMID:15031101
- Nckap5: (TS23, RNA in situ) PMID:21267068
- Mvk: (TS23, RNA in situ) PMID:21267068
- Caly: (TS23, RNA in situ) PMID:21267068
- Tgfb2: (TS21, RNA in situ) PMID:15031101
- Slc25a46: (TS23, RNA in situ) PMID:21267068
- Etv5: (TS23, RNA in situ) PMID:21267068
- Unc5cl: (TS23, RNA in situ) PMID:21267068
- Stk36: (TS23, RNA in situ) PMID:21267068
- Bcl9l: (TS23, RNA in situ) PMID:21267068
- Mdk: (TS21, RNA in situ) PMID:15031101; (TS22, immunohistochemistry) PMID:7867507
- Slc22a6: (TS23, RNA in situ) PMID:21267068
- Ltbp3: (TS23, RNA in situ) PMID:21267068
- Mir668: (TS23, RNA in situ) PMID:21267068
- Mia: (TS23, RNA in situ) PMID:21267068
- Asf1b: (TS23, RNA in situ) PMID:21267068
- Mtss2: (TS23, RNA in situ) PMID:21267068
- Scyl1: (TS23, RNA in situ) PMID:21267068
- Mir218-2: (TS23, RNA in situ) PMID:21267068
- Irx5: (TS20, RNA in situ) PMID:11520674
- Lars1: (TS23, RNA in situ) PMID:21267068
- Sult1c2: (TS23, RNA in situ) PMID:21267068
- Trpv4: (TS23, RNA in situ) PMID:21267068
- Ca8: (TS27, RNA in situ) PMID:23233153; (TS28, RNA in situ) PMID:23233153
- Ca2: (TS28, RNA in situ) PMID:23233153
- Acan (aggrecan): (TS21, RNA in situ) PMID:15031101
- Cenps: (TS23, RNA in situ) PMID:21267068
- Cyp3a11: (TS23, RNA in situ) PMID:21267068
- Wnk4: (TS23, RNA in situ) PMID:21267068
- Ca11: (TS28, RNA in situ) PMID:23233153
- Fstl1: (TS21, RNA in situ) PMID:15031101
- Morc1: (TS23, RNA in situ) PMID:21267068
- Fbln7: (TS23, RNA in situ) PMID:21267068
- Ttc16: (TS23, RNA in situ) PMID:21267068
- Cyp26a1: (TS20, RNA in situ) PMID:10354487
- Id2: (TS22, RNA in situ) PMID:8922523
- 4921524J17Rik: (TS23, RNA in situ) PMID:21267068
- Hpse: (TS23, RNA in situ) PMID:21267068
- Msrb3: (TS23, RNA in situ) PMID:21267068
- Mir350: (TS23, RNA in situ) PMID:21267068
- Epyc (epiphycan): (TS23, RNA in situ) PMID:21267068
- Sulf2 (sulfatase 2): (TS22, RNA in situ) PMID:20503373
- Scd3: (TS23, RNA in situ) PMID:21267068
- Ccl27al: (TS23, RNA in situ) PMID:21267068
- Peli2: (TS23, RNA in situ) PMID:21267068
- St7l: (TS21, RNA in situ) PMID:15031101
- Hhip: (TS23, RNA in situ) PMID:21267068
- Rab11fip4: (TS23, RNA in situ) PMID:21267068
- Irx1: (TS20, RNA in situ) PMID:11520674
- Lrp6: (TS23, RNA in situ) PMID:21267068
- H2-T22: (TS23, RNA in situ) PMID:21267068
- Cdh11: (TS21, RNA in situ) PMID:15031101
- Cwh43: (TS23, RNA in situ) PMID:21267068
- Gli3: (TS22, RNA in situ) PMID:8150204; (TS22, RNA in situ) PMID:8387379
- Cytl1: (TS23, RNA in situ) PMID:21267068; (TS21, RNA in situ) PMID:15031101
- Gask1a: (TS23, RNA in situ) PMID:21267068
- Ssr1: (TS23, RNA in situ) PMID:21267068
- Matn3: (TS23, RNA in situ) PMID:21267068
- Panx3: (TS27, RNA in situ) PMID:23233153
- Tnfsf4: (TS23, RNA in situ) PMID:21267068
- Tspan4: (TS23, RNA in situ) PMID:21267068
- Sftpd: (TS23, RNA in situ) PMID:21267068
- Crygd: (TS23, RNA in situ) PMID:21267068
- Zbtb11: (TS21, RNA in situ) PMID:15031101
- Prickle1: (TS23, RNA in situ) PMID:21267068
- Ccl27a: (TS23, RNA in situ) PMID:21267068
- Cd248: (TS23, RNA in situ) PMID:21267068
- Timm9: (TS23, RNA in situ) PMID:21267068
- Gal: (TS22, immunohistochemistry) PMID:19263439; (TS21, immunohistochemistry) PMID:19263439
- Eya3: (TS21, RNA in situ) PMID:15031101
- Fzd9: (TS23, RNA in situ) PMID:21267068
- Col4a6: (TS23, RNA in situ) PMID:21267068
- Srpx: (TS23, RNA in situ) PMID:21267068

Further genes annotated to more specific terms (1):
Ca1
